Disease: Aniridia
Organism: Homo sapiens
Source: DisGeNET, all sources
Class: Congenital Abnormality
UMLS: C0003076

Score 0.3 or more (6):
PAX6, TRIM44, WT1, FOXC1, ELP4, FOXD3

Score 0.1 to 0.3 (38):
- PITX2 (paired like homeodomain 2)
- FOXE3 (forkhead box E3)
- BRCA2 (BRCA2 DNA repair associated)
- CHN1 (chimerin 1)
- DLST (dihydrolipoamide S-succinyltransferase)
- DLX5 (distal-less homeobox 5)
- DLX6 (distal-less homeobox 6)
- FH (fumarate hydratase)
- GPC3 (glypican 3)
- ITPR1 (inositol 1,4,5-trisphosphate receptor type 1)
- MAX (MYC associated transcriptional regulator X)
- MDH2 (malate dehydrogenase 2)
- REST (RE1 silencing transcription factor)
- RET (ret proto-oncogene)
- SDHA (succinate dehydrogenase complex flavoprotein subunit A)
- SDHB (succinate dehydrogenase complex iron sulfur subunit B)
- SDHC (succinate dehydrogenase complex subunit C)
- SDHD (succinate dehydrogenase complex subunit D)
- VHL (von Hippel-Lindau tumor suppressor)
- WNT10B (Wnt family member 10B)
- SEM1 (SEM1 26S proteasome subunit)
- SLC25A11 (solute carrier family 25 member 11)
- TP63 (tumor protein p63)
- BTRC (beta-transducin repeat containing E3 ubiquitin protein ligase)
- TRIP13 (thyroid hormone receptor interactor 13)
- MAFB (MAF bZIP transcription factor B)
- TRIM28 (tripartite motif containing 28)
- POU6F2 (POU class 6 homeobox 2)
- KIF1B (kinesin family member 1B)
- SDHAF2 (succinate dehydrogenase complex assembly factor 2)
- TMEM127 (transmembrane protein 127)
- EPS15L1 (epidermal growth factor receptor pathway substrate 15 like 1)
- FAM111A (FAM111 trypsin like peptidase A)
- PORCN (porcupine O-acyltransferase)
- COL25A1 (collagen type XXV alpha 1 chain)
- DIS3L2 (DIS3 like 3'-5' exoribonuclease 2)
- LDHD (lactate dehydrogenase D)
- H19 (H19 imprinted maternally expressed transcript)

Score below 0.1, mostly text-mined (38):
- CAT (catalase)
- ACP1 (acid phosphatase 1)
- CYP1B1 (cytochrome P450 family 1 subfamily B member 1)
- HRAS (HRas proto-oncogene, GTPase)
- PAX3 (paired box 3)
- ADH7 (alcohol dehydrogenase 7 (class IV), mu or sigma polypeptide)
- ALDH1A1 (aldehyde dehydrogenase 1 family member A1)
- APOB (apolipoprotein B)
- ARSD (arylsulfatase D)
- ATP2A2 (ATPase sarcoplasmic/endoplasmic reticulum Ca2+ transporting 2)
- BCR (BCR activator of RhoGEF and GTPase)
- CTNNB1 (catenin beta 1)
- EGF (epidermal growth factor)
- SERPINB1 (serpin family B member 1)
- FGF2 (fibroblast growth factor 2)
- MTOR (mechanistic target of rapamycin kinase)
- CXCL8 (C-X-C motif chemokine ligand 8)
- KRT12 (keratin 12)
- NOTCH1 (notch receptor 1)
- NRAS (NRAS proto-oncogene, GTPase)
- GPR143 (G protein-coupled receptor 143)
- OCA2 (OCA2 melanosomal transmembrane protein)
- SIX6 (SIX homeobox 6)
- OTX2 (orthodenticle homeobox 2)
- PAX2 (paired box 2)
- RIEG2 (Rieger syndrome 2)
- CCL3 (C-C motif chemokine ligand 3)
- NR2E1 (nuclear receptor subfamily 2 group E member 1)
- VEGFA (vascular endothelial growth factor A)
- RASSF7 (Ras association domain family member 7)
- DCPS (decapping enzyme, scavenger)
- PHF21A (PHD finger protein 21A)
- WT1-AS (WT1 antisense RNA)
- LGR4 (leucine rich repeat containing G protein-coupled receptor 4)
- KIF21A (kinesin family member 21A)
- SLURP1 (secreted LY6/PLAUR domain containing 1)
- DEL11P13 (Wilms tumor, aniridia, genitourinary anomalies and mental retardation syndrome)
- RN7SL263P (RNA, 7SL, cytoplasmic 263, pseudogene)
